activation of protein kinase activity (GO:0032147)
Rattus norvegicus, miEAA, GO Annotations indirect mature

microRNAs (8):
- rno-miR-29a-3p
- rno-miR-203a-3p
- rno-miR-141-3p
- rno-miR-146a-5p
- rno-miR-200a-3p
- rno-miR-29b-3p
- rno-miR-351-3p
- rno-miR-150-5p
